GO term: D-amino-acid oxidase activity
Species: Candida dubliniensis CD36
Database: Gene Ontology annotations
Description: Catalysis of the reaction: a D-alpha-amino acid + H2O + O2 = a 2-oxocarboxylate + H2O2 + NH4+.
Identifier: GO:0003884
Parent terms: is a primary methylamine oxidase activity
Aspect: molecular function
Evidence codes: IEA electronic annotation

Genes annotated directly (3):
- DAO1 (Dao1p): enables, IEA
- DAO2 (Dao2p): enables, IEA
- IFG3 (Ifg3p): enables, IEA
